Compound: PD182292
Species: Homo sapiens
Database: Probes & Drugs

Targets (4):
- ABHD6 (abhydrolase domain containing 6, acylglycerol lipase): biochemical pActivity 6.13
- FAAH (fatty acid amide hydrolase): biochemical pActivity 6.03
- MGLL (monoglyceride lipase): biochemical pActivity 6.05
- PNPLA6 (patatin like domain 6, lysophospholipase): biochemical pActivity 6.21
